protein/peptide modification: abnormal
Saccharomyces cerevisiae S288C, Saccharomyces Genome Database phenotype annotations

The covalent modification of a specified protein.

Child terms with annotated genes: protein/peptide modification: abnormal (sirolimus) (2)

Genes whose perturbation gives this phenotype (33):
- RTR1 (RNA polymerase II subunit B1 CTD phosphatase RTR1): null, classical genetics PMID:19394294
- NFI1 (SUMO ligase NFI1): null, classical genetics, UV irradiation, UV-induced sumoylation of K1487 altered; pattern of bands is altered suggestive of role in poly-sumo PMID:19384408
- VPS4 (AAA family ATPase VPS4): null, classical genetics, early stationary phase, almost exclusive accumulation of a partially truncated Pho8 variant, GFP-Pho8*, and little free GFP  PMID:34088313
- SNF7 (ESCRT-III subunit protein SNF7): null, classical genetics, early stationary phase, almost exclusive accumulation of a partially truncated Pho8 variant, GFP-Pho8*, and little free GFP  PMID:34088313
- UBP2 (ubiquitin-specific protease UBP2): null, classical genetics, elevated temperature (37°C) PMID:17951556
- RER2 (ditrans,polycis-polyprenyl diphosphate synthase): reduction of function, classical genetics PMID:8367481
- YPT11 (Rab family GTPase YPT11): overexpression, classical genetics, increased concentration of Myo2p at the cortex at the bud tip in both small and middle-sized buds of PMID:12391144
- MIC60 (Mic60p): null, classical genetics, mitochondrial levels of reduced Sod1p are decreased and levels of oxidized Sod1p are increased PMID:23802566
- ATG8 (ubiquitin-like protein ATG8): null, classical genetics, early stationary phase, accumulation of a partially truncated Pho8 variant, GFP-Pho8*, and lower levels of free GFP in early PMID:34088313
- HUB1 (ubiquitin-like protein HUB1): overexpression, classical genetics, enhanced formation of Hub1-Sph1 conjugates PMID:11923536
- CSA1 (Csa1p): null, classical genetics, strong decrease in Cdc5 signal at spindle pole body during metaphase; detected as nucleoplasmic sign PMID:32553169; reduction of function, classical genetics, loss of Clb3-GFP accumulation in the nuclear envelope; cytoplasmic puncta observed PMID:32553169; reduction of function, classical genetics, strong decrease in Cdc5 signal at spindle pole body during metaphase; detected as nucleoplasmic sign PMID:32553169; 1 more
- RER1 (protein retrieval receptor): reduction of function, classical genetics PMID:8367481
- COX9 (cytochrome c oxidase subunit VIIa): reduction of function, classical genetics, Cox4p is not processed to mature size PMID:3017950
- VPS74 (Vps74p): null, classical genetics PMID:20663959
- PMR1 (Ca(2+)/Mn(2+)-transporting P-type ATPase PMR1): null, classical genetics, low Ca2+ medium (0.2 mM), increased secretion of unprocessed, highly glycosylated alpha factor precursor; suppressed by Ca2+ s PMID:1379856
- SNF1 (AMP-activated serine/threonine-protein kinase catalytic subunit SNF1): conditional, classical genetics, acetylation is decreased at 10 uM 2NM-PP1, but increased at 0.1 uM 2NM-PP1 PMID:22761425
- HHT1 (histone H3): overexpression, classical genetics, increased levels of sumoylated Cse4p relative to that in cells overexpressing wt HHT1 and Cse4p is i PMID:39970289; overexpression, classical genetics, reduction in the levels of sumoylated Cse4p when gene dosage is increased and Cse4p is in the 'open' PMID:39970289
- RSR1 (Ras family GTPase RSR1): overexpression, classical genetics, arrested in G1 phase due to cyclin depletion, Cdc24p is hyperphosphorylated in a Cdc42p-dependent manner in G1 arrested cells PMID:14988726
- MKS1 (Mks1p): null, classical genetics PMID:16423076
- GOT1 (Got1p): overexpression, classical genetics, ER form of CPY (Prc1p) accumulates PMID:19383723
- SUB1 (chromatin-binding transcription coactivator SUB1): null, classical genetics, phosphorylation PMID:15692559
- VPS27 (ESCRT-0 subunit protein VPS27): null, classical genetics, early stationary phase, almost exclusive accumulation of a partially truncated Pho8 variant, GFP-Pho8*, and little free GFP  PMID:34088313
- MIC10 (Mic10p): null, classical genetics, mitochondrial levels of reduced Sod1p are decreased and levels of oxidized Sod1p are increased PMID:23802566
- VPS36 (ESCRT-II subunit protein VPS36): null, classical genetics, early stationary phase, almost exclusive accumulation of a partially truncated Pho8 variant, GFP-Pho8*, and little free GFP  PMID:34088313
- UPS1 (Ups1p): null, classical genetics, decreased accumulation of the short isoform of Mgm1p PMID:16754953
- ECM9 (Ecm9p): null, classical genetics, null mutant displays several modification states distinct from the single uniform prenylation state  PMID:40049413
- MIC19 (Mic19p): null, classical genetics, mitochondrial levels of reduced Sod1p are decreased and levels of oxidized Sod1p are increased PMID:23802566
- PCP1 (rhomboid protease PCP1): null, classical genetics, short isoform of Mgm1p is absent PMID:16754953
- ATG15 (triglyceride lipase ATG15): null, classical genetics, early stationary phase, accumulation of a partially truncated Pho8 variant, GFP-Pho8*, with some free GFP in early-stationar PMID:34088313
- SPE1 (ornithine decarboxylase SPE1): null, classical genetics, nitrogen starvation, significant delay in the dephosphorylation of Sch9p in the nitrogen starved null mutant, suggesting  PMID:39117797
- SSP2 (Ssp2p): null, homozygous diploid, slight decrease in the phosphorylation of Smk1p suggesting Ssp2p is required for full phosphorylatio PMID:33466572
- KRE2 (alpha-1,2-mannosyltransferase KRE2): null, classical genetics, permissive temperature (30°C) PMID:1541391
- STP22 (ubiquitin-binding ESCRT-I subunit protein STP22): null, classical genetics, early stationary phase, almost exclusive accumulation of a partially truncated Pho8 variant, GFP-Pho8*, and little free GFP  PMID:34088313

Further genes annotated to more specific terms (2):
RRD1, SIT4
